Kyphoscoliosis deformity of spine
Homo sapiens, Enrichr library DisGeNET

Set type: genes associated with a disease
Resource: https://www.disgenet.org

Genes (83):
- ACP5 (acid phosphatase 5, tartrate resistant)
- ACTB (actin beta)
- AIMP1 (aminoacyl tRNA synthetase complex interacting multifunctional protein 1)
- AKT1 (AKT serine/threonine kinase 1)
- ATP6V0A2 (ATPase H+ transporting V0 subunit a2)
- ATP6V1E1 (ATPase H+ transporting V1 subunit E1)
- ATRX (ATRX chromatin remodeler)
- B3GALT6 (beta-1,3-galactosyltransferase 6)
- BCOR (BCL6 corepressor)
- BRAF (B-Raf proto-oncogene, serine/threonine kinase)
- CBS (cystathionine beta-synthase)
- CCN6 (cellular communication network factor 6)
- CHST3 (carbohydrate sulfotransferase 3)
- COL12A1 (collagen type XII alpha 1 chain)
- COL2A1 (collagen type II alpha 1 chain)
- COL5A1 (collagen type V alpha 1 chain)
- CRLF1 (cytokine receptor like factor 1)
- CTDP1 (CTD phosphatase 1)
- DNA2 (DNA replication helicase/nuclease 2)
- EGR2 (early growth response 2)
- ELN (elastin)
- ERCC1 (ERCC excision repair 1, endonuclease non-catalytic subunit)
- ERCC2 (ERCC excision repair 2, TFIIH core complex helicase subunit)
- ERCC6 (ERCC excision repair 6, chromatin remodeling factor)
- EXTL3 (exostosin like glycosyltransferase 3)
- FBN1 (fibrillin 1)
- FKBP10 (FKBP prolyl isomerase 10)
- FKBP14 (FKBP prolyl isomerase 14)
- FLNA (filamin A)
- GAN (gigaxonin)
- GDAP1 (ganglioside induced differentiation associated protein 1)
- H1-4 (H1.4 linker histone, cluster member)
- HGSNAT (heparan-alpha-glucosaminide N-acetyltransferase)
- HRAS (HRas proto-oncogene, GTPase)
- HSPG2 (heparan sulfate proteoglycan 2)
- IKBKG (inhibitor of nuclear factor kappa B kinase regulatory subunit gamma)
- JPH1 (junctophilin 1)
- KRAS (KRas proto-oncogene, GTPase)
- LAMA2 (laminin subunit alpha 2)
- LMNA (lamin A/C)
- LRP5 (LDL receptor related protein 5)
- MAP2K1 (mitogen-activated protein kinase kinase 1)
- MAPT (microtubule associated protein tau)
- MLXIPL (MLX interacting protein like)
- MMP2 (matrix metallopeptidase 2)
- MPZ (myelin protein zero)
- MYH3 (myosin heavy chain 3)
- NAA10 (N-alpha-acetyltransferase 10, NatA catalytic subunit)
- NOTCH2 (notch receptor 2)
- NRAS (NRAS proto-oncogene, GTPase)
- PAPSS2 (3'-phosphoadenosine 5'-phosphosulfate synthase 2)
- PEX7 (peroxisomal biogenesis factor 7)
- PIEZO2 (piezo type mechanosensitive ion channel component 2)
- PLOD1 (procollagen-lysine,2-oxoglutarate 5-dioxygenase 1)
- PMP22 (peripheral myelin protein 22)
- PPP1R15B (protein phosphatase 1 regulatory subunit 15B)
- PRX (periaxin)
- PTCH1 (patched 1)
- PTCH2 (patched 2)
- PTPN11 (protein tyrosine phosphatase non-receptor type 11)
- RAB18 (RAB18, member RAS oncogene family)
- RAB3GAP1 (RAB3 GTPase activating protein catalytic subunit 1)
- RBM28 (RNA binding motif protein 28)
- RPS6KA3 (ribosomal protein S6 kinase A3)
- RYR1 (ryanodine receptor 1)
- SBF2 (SET binding factor 2)
- SEMA6A (semaphorin 6A)
- SLC1A2 (solute carrier family 1 member 2)
- SLC26A2 (solute carrier family 26 member 2)
- SMS (spermine synthase)
- SOX9 (SRY-box transcription factor 9)
- SPART (spartin)
- STAC3 (SH3 and cysteine rich domain 3)
- SUFU (SUFU negative regulator of hedgehog signaling)
- SURF1 (SURF1 cytochrome c oxidase assembly factor)
- TCTN3 (tectonic family member 3)
- TELO2 (telomere maintenance 2)
- TGFB3 (transforming growth factor beta 3)
- TMEM165 (transmembrane protein 165)
- TPM2 (tropomyosin 2)
- TRPV4 (transient receptor potential cation channel subfamily V member 4)
- TTI2 (TELO2 interacting protein 2)
- ZMPSTE24 (zinc metallopeptidase STE24)
